Gene list: Echovirus E6 3D
Species: Homo sapiens
Database: Enrichr library Virus-Host PPI P-HIPSTer 2020
Set type: human proteins that interact, or are predicted to interact, with a virus or viral protein
Resource: http://phipster.org/

Genes (60):
ACBD7 ACTN1 APP ATM ATP1B1 BAG3 BRCA1 CAND1 CD55 CD8A CDK2 CTNNB1 CUL1 CUL3 CUL5 CXADR EGFR ELAVL1 ESR1 EZR GRB2 GSK3B H2AC1 H2AC11 H2AC12
H2AC14 H2AC18 H2AC20 H2AC25 H2AC4 H2AC6 H2AC7 H2AJ H2AX H4C1 HBM HSPA4 ING2 MSN NPM1 PLS3 POU2F1 RAD23B SFN SMARCA5 STAT3 SUMO2 TAP2 TCERG1 TERF2
TP53 TRIB3 UBC UBD YWHAB YWHAE YWHAG YWHAH YWHAQ YWHAZ
